Organism: Homo sapiens
Source: Harmonizome dataset DisGeNET Gene-Disease Associations
Set type: disease
Association: gene-disease associations curated from genetic association studies
Measurement: genetic association by data aggregation from genome-wide association and other genetic association studies

Genes (230):
ABCC1, ACE, ACR, ACTB, ADA, ADAMTS3, ADH1B, AGPS, AK2, ALDH2, ALLC, ATG5, ATG7, ATM, ATN1, ATR, B3GAT1, BCHE, BCL11B, BCL2, BCL2L1, BRAF, BTG3, BTK, C1QA,
C1R, C3, CBLB, CCBE1, CCL20, CCL21, CCL22, CCL28, CCL5, CD19, CD27, CD274, CD28, CD34, CD3D, CD3G, CD4, CD40LG, CD52, CD6, CD69, CD81, CDCA7, CHD1L, CHD7,
CORO1A, CR2, CRP, CSF2, CTLA4, CTPS1, CTSD, CXCL8, CXCR4, DAXX, DCLRE1C, DNMT3B, DOCK2, DOCK8, EDNRB, EGFR, ELANE, EOMES, ESR1, EXTL3, FAS, FAT4, FCGR3A, FGF7, FOXI3,
FOXJ1, FOXN1, FOXP3, G6PC3, GATA2, GFI1, GH1, GHRH, GIMAP5, GIMAP7, GPT, GSTK1, HELLS, HLA-DQB1, HLA-DRB1, HLF, HMGB1, HOXD13, ICOS, IFNA1, IFNA13, IFNAR2, IFNL1, IGF2, IL10,
IL15, IL15RA, IL1B, IL2, IL2RA, IL2RG, IL6, IL7, IL7R, IMPDH1, IMPDH2, INS, IRAK1, ISG20, JAK3, KIR3DL2, KRT20, LCK, LGALS8, LIG4, LYPD1, MAP3K14, MAP4K4, MBTPS1, MCL1,
MED23, MERTK, MLF1, MS4A1, MSN, MTHFD1, MYD88, MYH7, MYL4, MYLK, MYOC, NBN, NFATC1, NFKB1, NFKB2, NKAP, NLRP2, NR3C1, NUP98, PARP2, PECAM1, PGGT1B, PGM3, PI3, PIK3R1,
PKD1, PLA2G10, PLAAT4, PML, PNP, POLD1, POTEF, POU1F1, PRKCD, PSMB4, PSMB9, PTPRC, RAC2, RAG1, RASGRP1, RBM45, RHOH, RIGI, RNPC3, ROBO3, RTEL1, S1PR1, S1PR5, SAMD9, SEMA3E,
SETD1B, SGPL1, SIRT1, SIRT6, SKIC2, SKIC3, SLAMF7, SLC17A5, SLC20A1, SLC6A3, SLCO6A1, SMARCAL1, SOD1, SP110, SPHK1, SPHK2, SPNS2, SPP1, SRP54, STAT1, STAT3, STAT4, STAT5A, STAT5B, STK4,
SYCN, TAT, TCIRG1, TCN2, TERT, TFR2, TG, TINF2, TNF, TNFRSF13B, TNFRSF13C, TNFRSF1B, TNFSF12, TNFSF13B, TP63, TPP2, TRNT1, TTC7A, TYK2, TYROBP, UNC119, VAV1, WAS, WDR1, WIPF1,
XCL1, XRCC1, XRCC4, ZAP70, ZBTB24

Gene set: Lymphopenia
A leukopenia that is the condition of having an abnormally low level of lymphocytes in the blood. (Human Disease Ontology, DOID_614)
Link: https://www.disgenet.org/browser/0/1/0/C0024312
